Disease: ventricular septal defect
Species: Rattus norvegicus
Database: Alliance of Genome Resources disease annotations
Description: A heart septal defect characterized by an opening in the interventricular septum, causing a shunt between ventricles.
Identifier: DOID:1657
Synonyms: congenital ventricular septal defect; interventricular septal defect; intraventricular septal defect; intraventricular septal defects; ventricular heart septal defects; ventricular septal abnormality
Parent terms: is a heart septal defect
Child terms with annotated genes: atrioventricular septal defect (10); Floating-Harbor syndrome (1); double outlet right ventricle (3); tetralogy of Fallot (27)
Evidence codes: IEA electronic annotation

Associated genes (15):
- Cited2 (Cbp/p300 interacting transactivator with ED-rich tail 2): implicated via orthology, IEA based on CITED2 (Hsa)
- Evc (EvC ciliary complex subunit 1): implicated via orthology, IEA based on EVC (Hsa)
- Gata4 (GATA binding protein 4): implicated via orthology, IEA based on GATA4 (Hsa)
- Gata5 (GATA binding protein 5): implicated via orthology, IEA based on GATA5 (Hsa)
- Gata6 (GATA binding protein 6): implicated via orthology, IEA based on GATA6 (Hsa)
- Igf2 (insulin-like growth factor 2): marker via orthology, IEA based on IGF2 (Hsa)
- Isl1 (ISL LIM homeobox 1): implicated via orthology, IEA based on ISL1 (Hsa)
- Mmp9 (matrix metallopeptidase 9): implicated via orthology, IEA based on MMP9 (Hsa)
- Nfatc1 (nuclear factor of activated T-cells 1): implicated via orthology, IEA based on NFATC1 (Hsa)
- Nkx2-5 (NK2 homeobox 5): implicated via orthology, IEA based on NKX2-5 (Hsa)
- Nkx2-6 (NK2 homeobox 6): implicated via orthology, IEA based on NKX2-6 (Hsa)
- Sall4 (spalt-like transcription factor 4): implicated via orthology, IEA based on SALL4 (Hsa)
- Tbx1 (T-box transcription factor 1): implicated via orthology, IEA based on TBX1 (Hsa)
- Tbx20 (T-box transcription factor 20): implicated via orthology, IEA based on TBX20 (Hsa)
- Tcf21 (transcription factor 21): implicated via orthology, IEA based on TCF21 (Hsa)

Further genes annotated to more specific terms (29):
- Bmp10 (bone morphogenetic protein 10)
- Bmp4 (bone morphogenetic protein 4)
- Ccn1 (cellular communication network factor 1)
- Cfc1 (cryptic, EGF-CFC family member 1)
- Creld1 (CRELD disulfide isomerase 1)
- Dnah11 (dynein, axonemal, heavy chain 11)
- Dnah5 (dynein, axonemal, heavy chain 5)
- Ece1 (endothelin converting enzyme 1)
- Fgf8 (fibroblast growth factor 8)
- Flt4 (Fms related receptor tyrosine kinase 4)
- Gja1 (gap junction protein, alpha 1)
- Gja5 (gap junction protein, alpha 5)
- Glyr1 (glyoxylate reductase 1 homolog)
- Hey2 (hes-related family bHLH transcription factor with YRPW motif 2)
- Hira (histone cell cycle regulator)
- Ift172 (intraflagellar transport 172)
- Invs (inversin)
- Jag1 (jagged canonical Notch ligand 1)
- Mks1 (MKS transition zone complex subunit 1)
- Mthfd1 (methylenetetrahydrofolate dehydrogenase, cyclohydrolase and formyltetrahydrofolate synthetase 1)
- Mthfr (methylenetetrahydrofolate reductase)
- Nr1d2 (nuclear receptor subfamily 1, group D, member 2)
- Nrp1 (neuropilin 1)
- Ntf3 (neurotrophin 3)
- Phc1 (polyhomeotic homolog 1)
- Popdc1 (popeye domain cAMP effector 1)
- Ptpn11 (protein tyrosine phosphatase, non-receptor type 11)
- Srcap (Snf2-related CREBBP activator protein)
- Zfpm2 (zinc finger protein, multitype 2)
